# DBIRD complex

Organism: Macaca mulatta
Source: Gene Ontology annotations
Aspect: cellular component
Evidence codes: IBA biological aspect of ancestor; IEA electronic annotation

A protein complex that associates with mRNP particles and RNA polymerase II and is proposed to integrate transcript elongation with the regulation of alternative splicing. In humans it is composed of the proteins KIAA1967/DBC1 and ZNF326/ZIRD.

Genes annotated directly (2):
- ZNF326 (zinc finger protein 326): part of, IBA; IEA
- CCAR2 (cell cycle and apoptosis regulator 2): part of, IEA

Identifier: GO:0044609
Parent terms: is a intracellular protein-containing complex
